Transcription factor: NKX1-2 (NK1 homeobox 2)
Species: Homo sapiens
Database: ChEA3 tissue library, prostate
Content: genes co-expressed with the factor in samples of this tissue

Co-expressed genes (300):
NGB, ZNF488, AL133244.1, LHX5, H3C8, NPBWR1, MTCO1P42, PCSK9, WNT3A, SLC6A2, CNN2P4, ARL4D, RP5-961K14.1, MAFA, AJUBA, CTD-3020H12.3, H1-1, KHDC1L, H2BC10, RP11-259P6.3, CDH3, S1PR5, TINAGL1, TBC1D2, CYBA,
EDAR, F11R, CNN2, PGAP4, COLGALT1, FAT2, RP11-775L16.1, WNT10A, CH17-296N19.1, RP11-436J20.1, C2CD4C, TRIM6-TRIM34, VOPP1, ULBP2, CGB7, RP11-544M22.13, EPHB2, SDC4, NTF4, PTK7, FOLR1, PKN3, EBI3, TNK1, KDM1A,
ILRUN, CARD11, UNG, CDK4, KLK7, TRAFD1, CALHM3, KRT33A, CST6, TRAF2, ST6GALNAC2, GPS2P1, MEAK7, ANXA8L1, DLK2, LPAR5, GTF3C5, PITPNM1, CLDN9, MRPL28, KREMEN2, KPTN, BID, MAP3K9, EXT2,
ANXA8, RHOD, CAPN1, IFI27L2, PSMB10, PI4K2A, CCDC187, RP11-1166P10.1, IGSF3, NXT1, PTGFRN, CPA5, EXTL3, CHST7, H1-3, GALNT14, HOXD11, GNA15, ASS1, HOMER3, H3C3, NECTIN1, PDLIM1, THSD1, DLL1,
SPATA16, OLFML2A, DHX8, ZNF416, DUS2, H2BC9, CCDC8, H2BC27P, PSMB8, SLC1A3, BAK1, EXT1, ADAP1, TIMCCP1, ARSI, IST1, RP11-810P12.1, TTC7A, DDR1, PPP1CA, KLK10, HIC2, RPS2P28, HAUS4, GPC1,
ELF4, HMGN2P6, MISP, GSTP1, CDH24, TOR1B, NRG1, MVK, RAE1, MCM2, HOMEZ, CRABP2, EFNB1, MMP14, TRIM29, SDR42E1, SYK, EGFR, PLCB3, SLC3A2, SH3BP1, TMEM185A, PLXNA1, IER5, H2BP1,
TRIM32, H2AC10P, PLK2, CDC20P1, IFI30, ASS1P4, CDCA7L, ZDHHC7, NGFR, DAB2IP, ZNF581, GLUL, PSMB9, KLK5, WDR5, TOR4A, RP11-159J3.1, MED27, LRRC8A, WIPI2, ARHGAP23, SFN, SAE1, PLEKHF1, UPK2,
SLC10A3, CHADL, ZNF8-ERVK3-1, KLK6, HPS6, RUVBL2, H2BC6, TKT, DYNC2I2, UCK1, ZSWIM3, RP11-274J15.2, XXBAC-BPG246D15.9, RGS19, FSTL3, HAUS7, PYCARD, ACD, UGT1A6, STX10, NIPAL4, DAGLB, PORCN, SH3RF2, FANCE,
PEDS1, THOC6, SPINT2, TFAP2C, KRT19P1, BCR, INKA1, ICAM5, P2RY2, B3GNT3, CDCA7, HCAR2, RNF114, TMEM250, CTB-60B18.22, UBTD1, TM9SF1, ADORA2B, CCNF, JOSD1, LY6E, CHMP1A, INPP1, SIRT4, EXOSC5,
SNRPB, TMEM102, LDAF1, ETV7, SSH3, BSG, TRIM16, CD83, SIRPA, GPR68, PLP2, AFAP1L2, CYTH3, IRF6, DNM1, RP11-101E3.5, PRICKLE3, DUSP13B, GLB1, NOTCH1, HLA-H, P2RX5, MAP6D1, VAV2, H2BC12L,
RPS2P39, ZNF219, EZR, ZMYND19, TEAD2, USH1G, CTD-2135J3.4, ZNF324B, YKT6, RYR1, CARD19, SLC7A5, HROB, CCM2, INPP5E, FZD2, CD2BP2, SACK1G, NOSIP, POLD1, NELFB, RAB34, JPH3, PLEKHG6, ASPHD2,
LAMA1, DPP3, POLR2C, JMJD7, FGD3, HOXA1, MAN1B1, TMEM216, TP63, MEX3D, CCHCR1, CH507-9B2.5, FSCN1, P3H2, RAB35, PLD2, CEP85, LIN37, ALDH16A1, LHPP, GMEB2, PPP5C, FBXO2, SLC41A3, TOR1A
